Disease: oocyte/zygote/embryo maturation arrest 7
Species: Rattus norvegicus
Database: Rat Genome Database disease ontology annotations
Description: An oocyte/zygote/embryo maturation arrest that is characterized by infertility due to oocyte death, which may occur before or after fertilization and that has material basis in heterozygous mutation in the PANX1 gene on chromosome 11q21.
Identifier: DOID:0061309
Synonyms: oocyte maturation defect 7; OOMD7; OZEMA7; PANX1-related condition
Parent terms: is a autosomal dominant disease; is a oocyte/zygote/embryo maturation arrest; is a Female Infertility
Evidence codes: ISO sequence orthology

Genes annotated directly (1):
- Panx1 (Pannexin 1): ISO from OMIM; ISO from ClinVar PMID:25741868
